Organism: Homo sapiens
Source: Enrichr library Rummagene transcription factors
Set type: gene sets mined from supplementary tables of open-access papers
Resource: https://rummagene.com/

Genes (16):
ABL1 CAV1 CTBP1 FBXO9 FOXP3 HDAC1 IRF6 MED14 MEN1 NEDD4 NOCT PIAS2 SIAH2 SP1 TGIF1 WWTR1

Set: PMC9792572-main.nxml--Proteins Bound To GLIS2 GLIS2
Study: PMC9792572
